Compounds and their targets, Probes & Drugs
Organism: Homo sapiens

PD217220: BCHE (biochemical pActivity 4.74); F12 (biochemical pActivity 5.97)
PD182962: BCHE (biochemical pActivity 4.76); ACHE (biochemical pActivity 5.66)
WAY-320750: BCHE (biochemical pActivity 4.8); ACHE (biochemical pActivity 5.94)
PD241435: BCHE (biochemical pActivity 4.85)
WAY-652999: BCHE (biochemical pActivity 4.85); ACHE (biochemical pActivity 5.62); BACE1 (biochemical pActivity 5.7)
Butyl 10H-phenothiazine-10-carboxylate: BCHE (biochemical pActivity 4.87)
PD241525: BCHE (biochemical pActivity 4.89)
PD135646: BCHE (biochemical pActivity 4.89); ACHE (covalent)
PD187582: BCHE (biochemical pActivity 4.92)
PD187731: BCHE (biochemical pActivity 4.97); RORC (biochemical pActivity 4.7); FTL (biochemical pActivity 4.3)
PD182135: BCHE (biochemical pActivity 4.98)
Isosorbide-di-(propylcarbamate): BCHE (biochemical pActivity 4.98)
Methyl 10H-phenothiazine-10-carboxylate: BCHE (biochemical pActivity 4.99)
PD187348: BCHE (biochemical pActivity 5.0)
PD216944: BCHE (biochemical pActivity 5.02)
N,N-Dimethylphenothiazin-10-carboxamid: BCHE (biochemical pActivity 5.04)
PD135657: BCHE (biochemical pActivity 5.06); ACHE (covalent)
PD241433: BCHE (biochemical pActivity 5.07)
PD216938: BCHE (biochemical pActivity 5.11)
PD218175: BCHE (biochemical pActivity 5.11)
PD186666: BCHE (biochemical pActivity 5.15); FTL (biochemical pActivity 4.45)
PD217083: BCHE (biochemical pActivity 5.16)
PD242372: BCHE (biochemical pActivity 5.19); ACHE (cellular pActivity 4.69)
PD242890: BCHE (biochemical pActivity 5.19); CHRNA7 (cellular pActivity 5.2)
PD177878: BCHE (biochemical pActivity 5.24); ACHE (biochemical pActivity 5.1)
PD135653: BCHE (biochemical pActivity 5.25); ACHE (covalent)
PD182011: BCHE (biochemical pActivity 5.28)
iHAP1: BCHE (biochemical pActivity 5.28); TUBA1A (biochemical pActivity 6.06); ACHE (biochemical pActivity 5.23)
PD185915: BCHE (biochemical pActivity 5.29); ACHE (biochemical pActivity 4.76)
PD135953: BCHE (biochemical pActivity 5.3); ACHE (covalent)
PD178772: BCHE (biochemical pActivity 5.32); ACHE (biochemical pActivity 5.13)
PD216856: BCHE (biochemical pActivity 5.33); ACHE (biochemical pActivity 4.8)
PD135958: BCHE (biochemical pActivity 5.34); ACHE (covalent)
PD187306: BCHE (biochemical pActivity 5.35)
PD135651: BCHE (biochemical pActivity 5.36); ACHE (covalent)
PD135658: BCHE (biochemical pActivity 5.36); ACHE (covalent)
PD188583: BCHE (biochemical pActivity 5.37)
PD181438: BCHE (biochemical pActivity 5.38)
PD135956: BCHE (biochemical pActivity 5.38); ACHE (covalent)
Isosorbide-2-benzylcarbamate-5-acetate: BCHE (biochemical pActivity 5.39)
